Organism: Rattus norvegicus
Source: miEAA, GO Annotations mature

microRNAs (12):
rno-miR-101a-3p rno-miR-144-3p rno-miR-15b-5p rno-miR-17-5p rno-miR-182 rno-miR-18a-5p rno-miR-19b-3p rno-miR-1b rno-miR-20a-5p rno-miR-21-3p rno-miR-27a-3p rno-miR-497-5p

microRNA set: negative regulation of gene expression (GO:0010629)
